# LFY (floral meristem identity control protein LEAFY (LFY)) (part 4 of 5)

Organism: Arabidopsis thaliana
Source: UniBind robust binding sites
Method: ChIP-seq peaks with a well-placed motif match, within 1000 bases of a transcription start site

Genes with a site, most supported first, continued:
CLPC1, AT5G51260, ACD5, AT5G51310, SWI1, AT5G07795, SBT1.3, AT5G07805, AT5G07815, AT5G51960, CBF4, AT5G52050, PP2-A14, AT5G52180, AT5G52190, I-2, GB1, SHOC1, LTI65, CYP715A1, AT5G52410, SCL8, OVA6, AT5G52620, MEF1,
AT5G52660, AT5G52670, MAKR6, ATIM, PKP-BETA1, AT5G53010, AT5G53020, AT5G53110, FTSH11, AT5G53340, CLPX, AT5G07975, AT5G53360, SDG29, AT5G53440, ORG1, AT5G07995, ACBP1, AT5G53490, AT5G08015, GRF7, AT5G08085, AT5G54040, U3D, HGO,
OMT1, THE1, PHOS32, CLUB, AT5G54530, CRLK1, AT5G54700, AT5G54720, THI1, AT5G54850, AT5G54855, AT5G54990, FIP2, MYB120, IAMT1, TOP1BETA, AT5G55380, NHX3, AT5G55560, Tic20-V, AT5G55720, AT5G55750, AT5G55900, emb2731, AT5G56020,
AT5G08465, AT5G08475, OXS3, AT5G08595, AT5G56555, AT5G56560, PFK7, ET2, AT5G56790, AT5G56900, AT5G56910, AT5G56990, AT5G57035, AT5G57040, AT5G57100, PAP28, AT5G57230, AT5G57370, VDAC4, ZFP2, XTH25, AT5G57650, AT5G57655, MIR8167e, AT5G57830,
AT5G57885, AT5G57887, AT5G08830, NET4A, AT5G58330, AT5G58340, WNK4, AT5G58420, AT5G58480, AT5G58490, AT5G58495, PMR5, PLC1, ROC7, AT5G58930, AT5G08880, GIL1, COPT1, AT5G59330, AT5G08910, AT5G08920, AT5G59480, ZIP2, AT5G59540, AT5G59616,
AT5G59650, AT5G59670, AT5G59760, AT5G59790, AT5G08940, ULI3, AT5G08945, AT5G08950, AT5G60050, RIP5, AT5G60215, SEN2, AT5G60240, AT5G60250, AT5G60265, LecRK-I.9, AT5G60460, HDS, AT5G60700, ABCG28, AT5G60750, MYB34, AGL8, AT5G60980, AT5G61200,
AT5G61220, ANK6, PIF7, AT5G61330, TOC1, AT5G61490, AT5G61495, AT5G61540, AT5G61570, AT5G61620, AT5G61670, AT5G09025, AT5G61720, AT5G61820, AT5G61830, LFY, AT5G61950, AT5G09045, ARF2, AT5G62290, AT5G09055, AT5G09060, AT5G62730, AT5G62760, DXR,
PEX14, MIR420, HCA2, AT5G62998, AT5G63000, AT5G63010, AT5G63390, AT5G09170, GSA1, AT5G63640, AT5G63690, AT5G63700, BGAL10, UVR8, FCLY, TOP3A, AT5G64100, EXL2, AGP1, OPT4, AT5G09190, AT5G64450, FAS2, AT5G64710, EC1.5,
AT5G64730, AT5G64780, AT5G64790, AT5G64830, AT5G09285, CIP8, AT5G65030, AT5G09295, AT5G65040, AGL31, TPPJ, PLAT3, AT5G65205, AT5G65207, AT5G65250, AT5G65260, RABA4a, AT5G65300, HB5, AT5G09335, AIL7, AT5G65520, AT5G09425, IAA9, AT5G09455,
ATBCAT-5, RLP57, AT5G09505, AT5G09515, AT5G65960, AT5G09555, AT5G65980, AT5G66150, RMR1, AT5G66180, CPK28, AT5G66220, AT5G66230, AT5G66250, DIM1B, FOLT1, MAN7, AT5G66480, AT5G66490, GAMMA CA3, AT5G66520, AT5G66568, PSBO1, AT5G66631, AT5G66675,
DGL1, HB53, AT5G66740, AT5G66800, AT5G09775, AT5G66820, sks17, AT5G66985, AT5G67000, AT5G67090, AT5G67200, AT5G09845, AT5G67220, IRX14-L, AT5G67455, PUB49, AT5G67550, ARLA1D, WIH1, ATMG00280, ATMG00600, ccmFN1, psbA, NGA3, AT1G01080,
PDH-E1 ALPHA, IQD18, AT1G01130, CIPK9, AT1G01180, CYP78A8, RABA3, AT1G01210, CNGC10, AT1G01350, RCAR1, AT1G01453, MPK11, CYP86A4, SPPL4, PUB54, PRD3, ROPGEF2, AT1G01710, AT1G01910, AT1G01920, AT1G01930, AT1G01940, ARK2, AT1G02160,
MC1, MAN1, AT1G02320, AT1G02350, AT1G02360, AT1G04127, AT1G02610, AT1G02620, AT1G04137, GATL5, CSLD5, CEL2, AT1G02813, AT1G02816, NLA, AT1G04147, NET1D, FAF2, AT1G04173, AT1G03230, AT1G03250, AT1G03350, RRP4, AT1G03370, ATG18G,
2A6, AHP5, AT1G03510, AT1G03515, NAF1, AT1G03540, AT1G03610, AT1G03640, PHB2, AT1G04090, SDD1, AT1G04140, AT1G04247, MPI7, AT1G04290, ERF14, AT1G04273, AT1G04277, LIP2, AT1G04283, AT1G04650, AT1G04680, KAB1, AT1G04800, AT1G04810,
TUA4, AT1G04830, AT1G04930, Tic20-I, AT1G04945, TAFII59, AT1G04307, emb2394, AT1G04357, AT1G04363, AT1G04373, ZIP5, CHX23, AT1G04417, AT1G05720, AT1G05730, AT1G04427, AT1G05783, AT1G05785, AT1G05840, AT1G05960, STO, AT1G06045, SKIP16, AT1G06120,
GLX2-4, AT1G06148, RHON1, AT1G06260, AT1G06265, AT1G06270, AT1G06380, AT1G04463, AT1G06645, AT1G04487, AT1G06650, MUG3, DRIP1, OFP4, AT1G06923, CHX14, EXO70B2, SLP1, AT1G07040, AT1G07080, F2KP, AT1G07119, AT1G07200, AT1G07400, RABA2b,
SMO2-1, AT1G07440, AT1G07590, MT1A, ECA4, AT1G07690, AT1G04623, AT1G07728, EXO70H6, AT1G07730, AT1G07740, RNL, AT1G07930, AT1G07970, GATA10, AT1G08005, TPST, AT1G08160, AT1G08165, BSL2, AT1G08580, AT1G04657, AT1G08610, PKDM7D, THA1,
ZIGA4, PRA1.E, AT1G08870, H2AXA, AT1G08890, AT1G08900, ESL1, AT1G09190, AT1G04687, AT1G04693, AT1G09245, AT1G09250, AT1G09260, IMPA-4, AT1G09470, AT1G09520, GLP5, AT1G09575, AT1G09590, RAB11c, AT1G09640, AT1G09680, AT1G09750, U2A', CDC5,
POLD4, SK41, XBCP3, AT1G09890, AT1G09900, LRR XI-23, AT1G10000, AAP8, AT1G10020, AT1G04773, ECA3, AT1G10140, AT1G10340, AT1G10417, PP2A-2, AT1G10440, AT1G04797, AT1G04803, AT1G10590, AT1G10610, AT1G10720, AGD4, LOV1, FD1, AT1G11125,
CRR22, AT1G11300, AT1G04853, CXXS1, AT1G11592, AT1G11655, AT1G11710, U4.6, U1.10, AT1G11880, SEC22, AT1G04917, AT1G11925, AT1G11960, AT1G11970, RUB3, AT1G12020, AT1G12150, AT1G12160, AT1G12230, ATBETAFRUCT4, AT1G12320, AT1G12340, AT1G12411, AT1G04963,
AT1G12600, AT1G12630, PEPKR2, CYP87A2, EMB1586, AT1G12775, UGE1, ATAN11, AT1G12960, PIRL3, GLE1, AT1G13143, ORP1D, AT1G13195, MAP1C, NUB, AT1G13470, AT1G13480, AT1G13485, AT1G13490, AT1G13500, AT1G13550, bZIP58, ATE1, AT1G05017,
AT1G05023, AT1G13750, AT1G13755, FDM4, VIK, MIR830, FUT8, AT1G14210, AT1G14250, AT1G14345, AT1G14430, HB31, AT1G14600, DECOY, AT1G14686, HB32, AT1G14710, AT1G14770, AT1G14780, AT1G05127, AT1G14930, AT1G15015, AT1G15090, AT1G15120, AT1G15125,
AT1G15140, AT1G15150, AT1G15175, AT1G15180, ATHSRP54A, MBD10, AT1G15400, AT1G15480, AT1G15670, AVP1, AT1G05183, AT1G05193, AT1G15730, AT1G15740, AT1G05207, AT1G15840, AT1G15920, AT1G15930, AT1G05213, AT1G16170, AT1G16180, AT1G16210, AT1G16220, AT1G16310, CYP79F1,
AT1G16510, AT1G05263, VHP2;2, AT1G16790, AT1G16840, AT1G16850, AT1G17080, AT1G17150, GSTU24, GSTU26, ILP1, FUG1, UBC34, AT1G17285, AT1G05303, AT1G17360, AT1G05313, LOX3, AT1G17450, ELF4-L4, DRG1, AT1G17520, TIM23-1, AT1G17620, AT1G17630,
ATB BETA, VPS46.1, AT1G17744, PGDH, SUVH7, AT1G17790, AT1G05333, AT1G05357, HDG12, AT1G18060, AT1G18180, GC2, AT1G18270, AT1G18280, NUDT4, EPR1, AT1G18470, AT1G18540, AT1G18610, PSP, AT1G18720, PnsB4, AT1G19140, Lhca6, AT1G19210,
BES1, AT1G19460, AT1G19485, AT1G19530, AT1G19600, CYP722A1, AT1G19750, APS2, AT1G19930, GH9B5, AT1G19960, AT1G20040, HYD1, AT1G20100, AT1G20110, AT1G20310, AT1G20320, DRT112, TIM17-1, ERD10, OPCL1, AT1G20515, AT1G20550, AAE1, AT1G20640,
AT1G20670, AT1G20803, AT1G20810, AT1G20870, AT1G20875, AT1G20940, emb1507, AT1G21010, AT1G21050, AT1G21065, IGMT2, AT1G21280, EXT3, AT1G05657, AT1G21400, AT1G21480, AT1G21500, AT1G21520, PUM20, SWI3C, OGG1, AT1G21738, PDIL1-1, FBP7, AT1G21770,
AT1G21780, AT1G21790, AT1G21835, UREF, UMAMIT19, p24delta5, AT1G21960, AT1G05693, AT1G05697, AT1G22190, AT1G22230, ZYP1a, AT1G22270, UGT85A2, UGT85A5, UGT85A3, UGT85A1, AT1G22403, COX6B, AT1G22480, AT1G05753, ATL15, AT1G22540, ATSAC1, AT1G22630,
AT1G22680, AT1G22790, AT1G22870, AT1G22882, CSN5A, CRF7, LPR1, AT1G23030, AT1G23040, PIN7, AST91, AT1G23150, AT1G23340, AT1G23440, AT1G23500, AT1G23650, AT1G23710, AT1G23780, AT1G23880, MLP423, AT1G24095, LGT9, AT1G24267, AT1G24310, AT1G24350,
AT1G24360, LHT2, AT1G05903, AT1G24430, AT1G24440, NFD2, TNO1, AT1G24610, ASB1, AT1G05937, AT1G25240, TLP10, AT1G25300, AT1G05963, AT1G05967, AT1G25500, AT1G25510, AT1G25520, AT1G26100, CAL, AT1G26761, AT1G06023, AT1G26773, AT1G26790, CUL3,
AT1G26921, AT1G26940, AT1G26970, AT1G27008, AT1G27040, AT1G27050, AT1G06083, AT1G27300, EX2, AT1G27520, AT1G27540, AT1G27580, AT1G27595, APL2, TAF4B, STZ, ECT9, ABCB14, AT1G28020, AT1G28030, BBX13, AT1G28090, AT1G06117, AT1G28120, FIP1,
PUP1, DYL1, LCR31, ERF11, NSL1, AT1G06153, AT1G28390, NAC010, GRX480, AT1G28530, AT1G28540, AT1G28580, AT1G28640, AT1G28650, ARAB-1, AT1G06173, AT1G06177, AT1G28800, AT1G28810, AT1G28815, AT1G28980, AT1G28990, AT1G29020, AT1G29060, AT1G29090,
AT1G29120, AT1G29430, AT1G29450, AT1G29470, AT1G29500, AT1G29530, AT1G29540, AT1G06287, AT1G29535, AT1G29680, AT1G29720, AT1G29760, CAB1, AT1G29965, AT1G30070, JAZ8, eEF-1Bb1, AT1G30260, AT1G30290, AT1G30300, AT1G06323, ERD4, AT1G06343, RFNR2, AT1G30515,
AAE14, AT1G30660, AT1G30740, AT1G30755, AT1G30757, AT1G30830, AT1G30845, AT1G31080, AT1G31150, IMD3, IMPL1, AT1G31240, AGO2, RECQL2, AT1G31370, AT1G31380, NFD4, SGR2, ECS1, FRL2, NFD3, AT1G31850, BRX, IWS1, ATS1,
KAN2, AT1G32260, ATSYP24, AT1G06543, AT1G32375, PRS2, AT1G06573, AT1G32470, ABCI7, MIR5654, MIR400, AT1G32583, AT1G32660, AT1G32690, AT1G32700, CID11, AT1G32928, SBT3.5, MIR856, AT1G33220, AT1G33230, GTL1, FAS4, ADR1, AT1G06697,
AT1G33760, AT1G06717, AT1G34020, AT1G34160, NAC017, AT1G34270, AT1G34300, AT1G34380, AT1G34640, AT1G34750, APRL4, AT1G34844, MLP168, AT1G06867, U1.14p, U4.10, AT1G35420, RALFL5, RanBPM, AT1G35610, ANNAT1, AT1G36380, AT1G43171, AT1G43245, AT1G43580,
AT1G07173, AT1G43605, AT1G43666, FTM1, AT1G43810, AT1G43815, AT1G43980, MIR5024, AAP5, CYCA1;1, ALDH3H1, AT1G44414, AT1G44740, SIAR1, AT1G44820, AT1G44960, TRX5, AT1G45170, AT1G45180, AT1G45207, AT1G45231, AT1G45248, AT1G45332, Lhca5, AT1G45688,
AGL97, AT1G07317, VFB1, AT1G47330, AT1G47497, RBP47C', AT1G47530, AT1G47820, HXK3, C/VIF1, AT1G47970, GA2OX4, mtLPD1, AT1G48040, AT1G07477, AT1G48160, AT1G48170, AT1G48195, NPSN12, MIR161, GCR1, DGAT3, AT1G48330, AT1G48390, AGO1,
AT1G48430, AT1G48440, AT1G48490, GATB, AT1G48550, AT1G48560, HON5, AT1G49000, BBX17, WNK7, AT1G49230, AT1G49405, AT1G49520, AT1G49640, CXE5, AT1G49690, PAB8, PUB26, AT1G49850, TRB1, AT1G50100, AT1G50140, NTMC2T5.1, AT1G50270, AT1G50325,
AT1G50380, SCL3, DWF5, AT1G50440, AT1G07653, AT1G50570, SCL5, PRK5, AT1G50630, AT1G51000, AT1G51090, CRR41, AT1G51210, AT1G51430, MNS1, ZML2, AT1G51645, B ALPHA, AT1G51930, LYK3, AT1G52155, AT1G07787, AT1G52220, PSAH2, AT1G52325,
AT1G52330, AT1G52700, AT1G52770, AT1G52857, AT1G52860, AT1G52870, AT1G52910, AT1G52950, AT1G52990, AT1G53060, AT1G53163, AT1G07873, ERF8, AT1G53180, AT1G53200, AT1G53210, PPC1, TLP7, AT1G53340, AT1G53460, AT1G53560, MAP3KA, AT1G07917, AT1G53610, AT1G53620,
CID8, WAG1, AT1G53710, CYP59, AT1G53760, AT1G53930, MVP1, AT1G54050, ASIL1, TAFII21, AT1G54410, AT1G54420, XRN4, AT1G07993, NF-YC3, AT1G08003, AT1G54890, AT1G55040, AT1G55140, RH20, AT1G55152, AT1G55160, AT1G08037, PLDEPSILON, PRA7,
AT1G55205, AT1G55240, AT1G55260, AT1G08047, AT1G55270, AGP21, AT1G55335, DEK1, AT1G55360, AT1G55365, NDF5, AT1G55440, TBP2, AT1G55525, sks12, LAS, AT1G55673, AT1G55750, AT1G55755, AT1G55775, AT1G55800, AT1G55803, CSLE1, AT1G55865, AHG2,
AT1G55917, SERAT2;1, AT1G08087, AT1G56020, AT1G56040, AT1G56045, AT1G56050, AT1G56140, EMB1303, AT1G56220, AT1G08127, AT1G56345, AT1G56350, PAP6, AT1G56385, SVB, AT1G56610, AT1G56700, AT1G08133, AT1G08137, AT1G57540, AT1G58050, AT1G58055, AT1G58150, AT1G08207,
AT1G08237, ZF14, ZW18, XF1, TPR6, AT1G58602, AT1G59570, MPK2, AT1G59710, ARF1, ALA3, PP2A-1, AT1G08293, AT1G08317, AT1G60590, ABC4, FED A, AT1G60970, SCRL7, AT1G61270, U12, AT1G61280, SD1-29, AT1G61430, AT1G61550,
AT1G61562, TIM13, AT1G61575, AT1G61667, AT1G61730, MIR776, AT1G61750, GPT2, AT1G61890, AT1G61970, AT1G62050, AT1G08477, APR2, MEF9, AT1G62290, WRKY6, AT1G62421, AT1G62490, AT1G62500, AT1G08553, ANAC026, BETA-VPE, NG1, AT1G08573, CuAO1,
AT1G08577, AT1G62840, AT1G62870, NRS/ER, MIR399b, ddf2, AT1G63100, AT1G63140, AT1G63230, CLE14, HMA5, GPX8, AT1G63470, BSK7, AT1G63630, AT1G63640, AT1G63660, SPPL2, AT1G08623, AT1G08627, AT1G63730, AT1G63740, AT1G63750, AT1G63810, AT1G63860,
ROH1, AT1G63960, AT1G64020, RLM1, AT1G08663, AT1G64255, SEH1H, AT1G64370, AT1G64510, RPN12a, AT1G64600, BDG1, AT1G64680, AT1G08727, AMT1;2, AT1G64820, AT1G64890, AT1G65010, 4CL3, AT1G65070, AT1G65080, AT1G65280, AT1G65295, XTH17, PP2-A5,
FAS1, ECI1, AT1G65690, cICDH, TMK1, MYB20, AT1G66245, AT1G66260, RHD6, AT1G66530, WRKY67, SAG24, ABO3, AT1G66660, AT1G66690, PXMT1, SWEET6, AT1G66890, DIN9, ABA4, AT1G67238, AT1G08923, AT1G67328, AT1G67330, AT1G67340,
AT1G67420, AT1G67460, AT1G67470, GCS1, AT1G67510, AT1G67540, URE, AT1G67570, AT1G67620, AT1G67700, AT1G67760, AT1G67850, HSFA8, AT1G68070, AT1G68080, ANN5, IAR1, AT1G68140, AT1G68185, BBX27, AT1G68240, AT1G68260, AT1G68380, U4.11p, AT1G08993,
AT1G68570, AT1G68568, PSRP3/1, AT1G68600, PAN, AT1G68660, PERK9, RAV2, AT1G68845, AT1G68872, AT1G68875, WIT2, ACR4, AT1G69060, AT1G69100, WRKY57, AT1G69460, AT1G69470, AT1G09067, AGL94, AT1G69572, AT1G69587, AT1G09073, AT1G09077, AT1G69610,
AT1G69790, AT1G69840, AT1G69860, AT1G69900, PP2A, AT1G09127, AT1G70000, AT1G70020, SNL4, LGT8, AT1G70150, AT1G70270, AT1G09183, AT1G70430, AT1G09187, AT1G70500, AT1G70505, TAA1, AT1G70600, ABCB26, AT1G70620, AT1G70640, HWI1, GH9B1, MLP28,
AT1G70900, DEP, PIN3, KCS7, AT1G71170, AT1G71180, AT1G71210, EBS1, ATWHY2, POK, U5.12, AT1G71360, AT1G09243, AT1G71460, AT1G71470, AT1G71490, AT1G71500, AT1G71528, AT1G71530, AGL12, AT1G09263, AT1G71810, SUC5, dNK, TFIIIA,
AT1G09303, AT1G72080, AT1G72090, AT1G72100, ERF73, P40, AT1G72390, AT1G09307, EXO70D1, AT1G72510, LOX4, GER1, AT1G72620, CKL2, AT1G72720, TIR, AT1G73110, AT1G73130, GTE3, AT1G73160, AT1G73210, KTI1, HDG11, AT1G73460, AT1G73480,
AT1G73530, AT1G73620, AT1G73655, AT1G73660, AT1G73700, AT1G73760, AT1G73770, AT1G73780, GIP2, AT1G73820, UGT89B1, AT1G73970, AT1G74010, TRM4, AT1G09443, MYB95, AT1G09463, AT1G74450, AT1G09467, AT1G74453, AT1G74456, AT1G74510, AT1G09477, AT1G74530, AT1G74680,
CPK30, AT1G09517, AT1G75050, JAC1, AT1G75163, AT1G75166, AT1G09543, AT1G75180, AT1G75190, ERDL6, OTC, AT1G75335, bZIP44, AT1G09557, CKX5, AT1G75510, AT1G75560, AT1G75570, AT1G75580, AT1G75620, AT1G75640, LQY1, HVA22G, GASA1, AT1G75760,
AT1G75770, LCR67, AT1G09603, AT1G75920, AT1G76000, PETE1, ECH2, AT1G76240, ATL8, AT1G76530, CP12-3, AT1G76570, OPR1, AT1G09647, AT1G76705, AT1G09663, AT1G09667, TY1, AT1G76770, AT1G76780, AT1G09693, AT1G76940, SKP2B, AT1G09713, AT1G77122,
AT1G77145, AT1G77170, SKIP, AT1G77190, AT1G77280, APPR6, AT1G77370, AAP3, CYCA1;2, AT1G77405, BGAL16, AT1G77420, NIA1, AT1G77815, ARF17, KOM, MUB5, AT1G77992, SULTR1;2, AT1G78060, UNE2, GSTU22, GSTU20, NCED9, RIP4,
AT1G78640, POLD3, GGH1, GGH3, GGH2, TBL42, AT1G78800, BAS, AT1G79030, PSBR, AT1G79080, BRG2, AT1G79150, MYB63, AT1G79210, AT1G79220, MC6, EMB1135, OCT5, AT1G09863, AT1G79510, AT1G09867, AT1G09873, AT1G09877, AT1G09883,
SYP52, AT1G79600, NUDT3, AT1G79710, AT1G09913, AT1G79720, AT1G09923, SGB1, AT1G79870, AT1G80000, AT1G80040, AT1G80060, SUS2, AT1G80170, AT1G80230, DGR1, AT1G80245, AT1G80250, ATXRCC1, AT1G80430, AT1G80580, AT1G09983, WRKY66, AT1G80745, J8,
AT2G01060, AT2G01070, AT2G01130, PAP1, IAA32, AT2G01220, AT2G03905, RPI2, AT2G01310, AT2G01410, AT2G03975, AT2G03995, PAHX, AT2G04015, AT2G01580, CRR3, AT2G01667, AT2G01800, AT2G01820, AT2G01870, AT2G04145, BPC1, IDD5, LCR69, AT2G02170,
AL6, AT2G02515, AT2G02630, AT2G02720, AT2G02730, AT2G02770, AT2G04315, AT2G04325, AT2G02795, UTR1, AT2G02880, PKS1, AT2G02960, AT2G03000, EMB93, AGL30, MED8, EXPA15, SPP, FT1, AT2G03230, AT2G03310, AT2G03320, PAP9, UPS1,
AT2G04615, AT2G04635, AT2G04725, LACS8, AT2G04380, LCR82, IBR5, AT2G04570, AT2G05260, AT2G05410, AT2G05590, AT2G05910, MOD1, AT2G06000, AT2G06002, ORG4, HEN2, AT2G05075, AT2G07180, AT2G07655, AT2G05155, AT2G07621, AT2G07673, AT2G07674, AT2G07745,
AT2G07678, AT2G07748, AT2G07626, AT2G07752, AT2G07753, AT2G07754, AT2G07774, AT2G07792, AT2G05215, AT2G05205, AT2G07689, AT2G07634, AT2G07798, AT2G07642, AT2G07715, AT2G07719, AT2G07721, AT2G07652, AT2G07787, AT2G07830, AT2G07661, AT2G07806, AT2G05355, AT2G07759, AT2G07662,
AT2G07665, AT2G11035, AT2G11890, AT2G12400, AT2G13350, ABCG5, CALS5, ALD1, AT2G13960, ALDH6B2, PIP, AT2G14520, AT2G14660, AT2G06275, AT2G14860, AT2G14870, AT2G14880, AT2G15010, AT2G15020, AT2G15042, KCS8, AT2G06405, AT2G15318, FUT4, NRPE3B,
NRPB3, AT2G15580, AT2G15610, AT2G15630, AT2G06475, AT2G06485, AT2G16385, AT2G16450, AT2G16510, AT2G16580, AT2G06705, AT2G16594, AT2G16595, TOC132, ADF5, AT2G16760, AT2G16870, AT2G17033, AT2G17110, EXL5, PHT3;3, AT2G17300, AT2G06905, AT2G06935, NTRA,
ALMT6, MLO8, AT2G06945, TRM26, AT2G17705, AT2G17710, ARAC1, AT2G17810, VND1, AT2G18070, AT2G18110, AT2G18193, AT2G18196, AT2G18210, AT2G07055, AT2G18220, APC10, HBI1, GATA20, AT2G18540, AT2G18620, MEE16, AT2G18680, AT2G18685, AT2G07085,
TPS11, PHYB, AT2G18940, HPT1, AT2G19180, DWA1, CDA1, TET2, AT2G19650, PRMT1A, AT2G19680, AT2G19740, MIOX2, AT2G19880, AT2G19930, PR-1-LIKE, CAF1, XIG, AT2G20350, AT2G20360, NFD6, AT2G20595, SUR1, AT2G20616, AT2G20618,
AT2G20760, GCL2, AT2G20835, ERF53, GRP2B, AT2G21090, AT2G21105, AT2G21180, AT2G21187, AT2G21188, AT2G21250, AT2G07445, AT2G21670, AT2G21780, AT2G21810, AT2G21820, AT2G21830, SEP2, PROPEP6, AT2G22220, AT2G22230, MIPS2, AT2G22241, CYP79B3, AT2G07575,
AT2G22340, AT2G22345, AT2G22360, AT2G22425, HB6, AT2G22440, NIC1, AT2G22580, AT2G22650, AT2G22660, AT2G22720, AT2G22900, AT2G07855, scpl10, AT2G07865, AT2G23067, AT2G23070, CKA3, AT2G07875, AT2G23118, AT2G23120, AT2G23321, NAPRT2, ICK1, XLG1,
AT2G23520, MIR5595a, MIR5995b, AT2G07925, MES3, AT2G23690, BLH4, LYK4, TET8, AT2G23910, AT2G23940, AT2G23950, AT2G24080, PRPL35, ASG1, AT2G07970, HHP3, AT2G24280, AT2G24300, AFR, AT2G24560, AT2G24693, AT2G24700, AT2G08105, AT2G25200,
AT2G25125, AT2G25215, AT2G25409, AT2G25420, EBF1, SPIK, AT2G25670, AT2G25690, AT2G25730, AT2G25740, AT2G25760, AT2G25780, AT2G25964, AT2G25980, AT2G26030, AT2G26050, RTE1, AT2G26110, CYP711A1, AT2G26200, MIR825, AT2G26360, AT2G26440, HEMD, AT2G08155,
AT2G08160, SEH, AT2G26750, AT2G26860, AT2G26865, BASS2, AT2G26970, CIPK3, AGO4, FRS3, TIL2, AT2G27130, LCR9, AAO3, LHW, AT2G27285, AT2G27310, AT2G27389, TAS1A, AT2G27402, AT2G27420, AT2G27580, AT2G27750, IPT2, AT2G27775,
AXS1, CKS1, AT2G08220, AT2G28105, AT2G28130, AT2G08245, AT2G08250, AT2G08260, CNGC15, AT2G28320, RAD51B, AT2G28625, AT2G28710, HIS4, ALB3, PUB12, OEP16-1, CXIP4, AT2G28920, RTFL2, AT2G08335, AT2G29210, AT2G29370, AT2G08340, GSTU6,
AT2G29600, JOSL, AT2G08355, AT2G29970, FAD3, AT2G30105, AT2G30120, AT2G30160, EMB3147, AT2G30320, AT2G30350, SIP4, AT2G30362, AT2G30430, HSI2, DRIP2, AT2G30810, AT2G30840, AT2G30850, TBL43, SKdZeta, AT2G30985, TCP10, AT2G31090, MYB14,
RUS2, ADF6, ERF15, HEMA3, AT2G31265, CDT1A, LBD14, AT2G08435, AT2G31440, AT2G31480, AT2G31490, AT2G31560, AT2G31740, AT2G08465, TEJ, AT2G08475, SOBIR1, AT2G08495, AT2G31920, AT2G31930, LCR75, AT2G08500, GSL03, AT2G31985, CVL1,
AT2G32030, AT2G32140, AT2G32150, AT2G32220, AT2G32240, AT2G32380, AT2G32450, AT2G32520, AT2G32550, AT2G32560, AT2G32580, AT2G08535, RLP22, BGAL9, AT2G32820, XID, AT2G33250, AT2G33400, AT2G33410, PRPL28, AT2G33585, CRL1, AT2G33630, AT2G33640, AT2G33710,
EMB3113, AT2G33940, AT2G33950, NUDT22, AT2G34020, TBL37, AT2G34110, AT2G34080, MIR399d, AT2G34300, AT2G34580, AT2G34590, GPS1, PID, AT2G34740, CAT5, AT2G34970, AT2G35120, PLL1, AT2G35490, SKL2, MOR1, scpl28, AT2G35850, AT2G35859,
FLA16, BLH1, NHL12, AT2G36090, AT2G36200, AT2G08780, AT2G36340, AT2G36470, AT2G36500, LOS2, AT2G36540, AT2G36550, AT2G36580, RPL24A, AT2G36670, AT2G36690, RAX2, ABCB1, AT2G36950, AT2G37035, AT2G37150, AT2G37160, PIP2B, RD28, AT2G37190,
AT2G37195, TTG2, RPS5B, ABCG33, AT2G37435, AT2G37440, AT2G37500, AT2G37510, AGD7, ORC2, AT2G37585, DOF2.4, AT2G37610, AS1, EXP3, TBL15, ZFP10, AT2G37960, AT2G08910, AT2G08915, SOUL-1, AT2G37980, AT2G38025, AT2G38030, CAC3,
DET2, AT2G38070, GPAT6, AT2G38150, APD1, FAC1, AT2G08945, AT2G08950, AT2G08955, AT2G38330, AT2G08960, DREB19, AT2G38350, AT2G38370, AT2G38450, AT2G38500, AT2G38550, EMB2765, AT2G38780, AT2G38820, AT2G38840, AT2G38870, NF-YB1, AT2G38920, ERO2,
AT2G39110, AT2G39130, SVR1, AT2G39210, PLP6, AT2G39300, AT2G39580, AT2G39650, TAS2, AT2G39690, RTFL8, AT2G39805, HOS1, AT2G39860, AT2G09085, MIR393a, COI1, PXN, AT2G39975, AT2G40010, AT2G40120, AT2G40165, AT2G40230, AT2G09130, AT2G09135,
AT2G40260, AT2G40360, ETG1, AT2G40600, CTEXP, AT2G40745, AT2G40760, AT2G09200, AT2G40815, AT2G40820, RHC1A, CYP98A3, AT2G41040, AT2G41082, AT2G41090, AT2G09225, AT2G41105, CAM2, SSL1, AT2G41380, WIH2, ERD15, AT2G09280, ARP, AT2G41475,
AT2G41640, AT2G09290, MIZ1, AT2G09300, AT2G41810, AT2G41840, ZFP8, AT2G41980, POLD2, AT2G42130, AT2G09335, AT2G09345, AT2G42230, AT2G42240, AT2G42247, AT2G42290, AT2G42300, AT2G09370, AT2G42370, BZIP34, TTL3, PPC2, AT2G09380, AT2G42720, AT2G42750,
RLP29, AT2G42940, AT2G42950, AT2G42955, NAC042, PIF4, AT2G09420, ARA4, AT2G43210, AT2G09445, AT2G09450, BIO2, AT2G43370, FPA, AT2G43420, AT2G43445, AT2G09480, AT2G43490, AT2G43620, AT2G43630, UGT74F2, AT2G43865, AT2G43880, AT2G43890, AT2G43930,
OEP37, AT2G43960, LARP6b, MLO15, AT2G44198, AT2G44200, AT2G44280, AT2G44300, AT2G44310, ATCS, AT2G44360, AT2G44390, AT2G44430, COX10, AT2G44578, AT2G44600, RAB6A, MTACP-1, AT2G44700, AT2G09540, AT2G09545, AT2G44800, ASG3, AT2G44993, EMB2766,
cycp3;1, AT2G45100, EXPB4, AT2G45243, AT2G45245, AT2G45250, GAE4, AT2G45315, AT2G09620, AT2G09625, AT2G45460, AT2G45500, CYP704A2, AT2G09640, AT2G09650, AT2G45540, CYP76C4, CYP76C1, AT2G45610, AT2G45620, SSE1, AT2G45695, AT2G45730, PEX11D, AT2G45910,
AT2G09675, ATI1, AT2G45990, AT2G46000, AT2G46050, AT2G46160, GC4, AT2G46190, AT2G46250, AT2G46308, CRF5, AT2G46320, AGP16, SPA1, AT2G46360, AT2G46375, AT2G46380, OXA1L, GAUT2, AT2G09725, AT2G09735, AT2G46600, AT2G09740, RS31a, MIR166a,
AT2G09750, ROPGAP3, AT2G46735, GulLO2, ZAT, PSI-P, AT2G09770, ASY3, IAA20, AT2G09785, AT2G47090, AT2G47100, UBQ6, AT2G47115, SDR5, AT2G47150, LACS1, CP12-1, AT2G09905, AT2G47480, NDT1, MIR164a, AT2G47670, AT2G47740, ALG3,
TSPO, AT2G47780, SETH6, AT2G47890, AT2G47895, CRR6, NET3C, AT2G48000, RKF3, AT2G48020, AT2G48060, RPH1, AT3G00970, WRKY58, RP2, AT3G01210, AT3G01230, HIR2, DEL3, AT3G01380, VMA10, AT3G01400, MBD9, HB-1, LSF1,
AT3G01513, RGLG1, AT3G01740, SOX, AT3G01920, AT3G01980, ACR6, AT3G02065, AT3G02125, RGF7, AT3G01125, AT3G02280, AT3G02315, AT3G02320, AT3G02330, AT3G02335, AT3G02340, AT3G02360, AT3G02370, ICME-LIKE2, AT3G02420, AT3G02430, AT3G02650, EMB2768, AT3G02677,
NBS1, AT3G02750, IPP2, AT3G02790, PFA-DSP3, AT3G02810, AT3G02820, AT3G01205, AT3G02910, MYB107, AT3G01225, MCC1, HSFA1E, AT3G03000, AT3G01235, AT3G03130, AT3G03140, AT3G03210, AT3G03290, AT3G03460, NPC5, AT3G03550, CS26, BGLU25, UNE7,
AT3G03730, SDG20, AT3G03773, AT3G03790, AT3G03890, AT3G01375, AT3G03920, AT3G03970, AT3G03980, AT3G04040, AT3G04130, AT3G04160, AT3G01425, SEC, PTAC3, AT3G04270, emb2458, emb2171, AT3G04410, AT3G04450, PEX12, AT3G04500, THA2, AT3G04525, AHL19,
AT3G04640, AT3G04650, AT3G04660, TIM23-3, AT3G04854, CYSD1, AT3G05170, AT3G05350, RLP30, AT3G05390, AT3G05400, AT3G05425, AT3G05430, AT3G05525, AT3G01655, TOPP9, RPL18, AT3G05600, PLDP2, RLP32, AT3G05685, AT3G01735, AT3G05730, AT3G05746, AIF1,
AT3G05835, AT3G05900, AT3G01805, AT3G05975, AT3G06000, ATCHR12, AT3G06040, AT3G06070, FRS7, GATL4, AT3G06310, AT3G06320, AT3G01855, REP, AT3G06570, AT3G06600, AT3G06610, AT3G01865, ACLB-1, AT3G66652, AT3G06670, TRX z, AT3G01895, AT3G06780, BCE2,
LCR44, AT3G06990, AT3G07010, SGT, AT3G07025, AT3G07090, AT3G07195, AT3G07215, FHA2, AT3G07260, AT3G07300, CSLC6, NS2, AT3G07450, AT3G07460, AT3G07500, ATG10, AT3G07530, AT3G07570, AT3G07620, ADT2, AT3G07850, AT3G07860, AT3G07870, AT3G02055,
SCN1, AT3G07890, AT3G07900, AT3G08030, AT3G08490, AT3G08620, PYD4, AT3G08910, LHCB4.2, AT3G08960, ATERDJ3A, AT3G09000, AT3G09055, OPS, DEX1, AT3G09330, AT3G09480, AT3G09490, AT3G09540, AT3G09550, AT3G09620, APX2, AT3G09680, IQD1, SYP71,
AT3G09760, AT3G09863, AT3G09870, AT3G09925, AT3G09930, AT3G09970, AT3G10040, OMR1, AT3G10060, DFC, AT3G10185, AT3G02295, AT3G10210, EMB2804, AT3G10290, SEC8, FLD, AT3G10430, SCPL7, AT3G10510, CAT7, GYRA, GalAK, RHS12, AT3G10915,
MSD1, SAG20, TBL32, AT3G11100, ELO1, AT3G11230, AT3G11280, AT3G11285, AT3G11300, AT3G02405, AT3G11420, AT3G02425, AT3G11490, AT3G11500, AT3G11505, AT3G11510, AT3G02465, AT3G11590, AT3G02475, AT3G11591, NHL1, AT3G11773, AT3G11825, AT3G11830, UBP13,
RPS5A, AT3G11964, AT3G12030, TET6, RABA4D, AT3G12170, AT3G12180, scpl16, RBR1, AT3G12290, AT3G12420, AT3G12470, NF-YC11, HCHIB, AT3G12502, PSF2, AT3G12540, emb2742, AT3G12685, AGC1.5, AT3G02585, AT3G12730, ALIS1, AT3G12830, AT3G02595,
AT3G12860, AT3G12940, AT3G02635, AT3G13030, AT3G13180, AT3G13190, GIP1, AT3G13223, AT3G13224, AT3G13229, AT3G13230, AT3G13310, sks11, FUS9, PRA8, MIR823, AT3G13740, AT3G13820, HSP60-3A, AT3G02795, APG12B, AT3G02825, NF-YA6, AT3G14075, LSM1B,
AT3G02855, HAOX1, AT3G14140, AT3G14170, AT3G14172, AT3G02905, PAE2, SRF7, AT3G14380, UBP25, AT3G14410, GOX2, GOX1, NCED3, AT3G14600, CYP72A9, AT3G14670, AT3G03005, AT3G14840, EMB3120, AT3G14910, HEME1, mMDH2, AT3G15090, HPY2,
AT3G15160, ERF4, AT3G15250, AT3G15251, AT3G15350, AT3G15358, AT3G03095, COX17, NAC2, AT3G03125, AT3G15518, AT3G15520, AT3G15548, AT3G15550, GRX4, AT3G15670, AT3G15680, PLDALPHA1, AT3G15760, MBD11, AT3G15810, PIFI, FAD5, NAI2, AT3G15980
